Gene set: Fundus Coloboma
Species: Homo sapiens
Database: Harmonizome dataset DisGeNET Gene-Disease Associations
Link: https://www.disgenet.org/browser/0/1/0/C0240896
Set type: disease
Association: gene-disease associations curated from genetic association studies
Measurement: genetic association by data aggregation from genome-wide association and other genetic association studies

Genes (57):
- SHH (sonic hedgehog signaling molecule)
- ZEB2 (zinc finger E-box binding homeobox 2)
- HHAT (hedgehog acyltransferase)
- INPP5E (inositol polyphosphate-5-phosphatase E)
- SOX2 (SRY-box transcription factor 2)
- FGF3 (fibroblast growth factor 3)
- PORCN (porcupine O-acyltransferase)
- RAB18 (RAB18, member RAS oncogene family)
- SALL4 (spalt like transcription factor 4)
- ZNF423 (zinc finger protein 423)
- AKT1 (AKT serine/threonine kinase 1)
- TMEM216 (transmembrane protein 216)
- SPINT2 (serine peptidase inhibitor, Kunitz type 2)
- COL25A1 (collagen type XXV alpha 1 chain)
- CEP120 (centrosomal protein 120)
- RAB3GAP2 (RAB3 GTPase activating non-catalytic protein subunit 2)
- PUF60 (poly(U) binding splicing factor 60)
- C2CD3 (C2 domain containing 3 centriole elongation regulator)
- YAP1 (Yes1 associated transcriptional regulator)
- CASK (calcium/calmodulin dependent serine protein kinase)
- TMEM138 (transmembrane protein 138)
- SEMA3E (semaphorin 3E)
- MAFB (MAF bZIP transcription factor B)
- B3GLCT (beta 3-glucosyltransferase)
- C12orf57 (chromosome 12 open reading frame 57)
- BMP4 (bone morphogenetic protein 4)
- PAX2 (paired box 2)
- AHI1 (Abelson helper integration site 1)
- BCOR (BCL6 corepressor)
- SALL1 (spalt like transcription factor 1)
- KDM2B (lysine demethylase 2B)
- PIGL (phosphatidylinositol glycan anchor biosynthesis class L)
- CCDC22 (CCC complex scaffolding subunit CCDC22)
- CEP41 (centrosomal protein 41)
- NAA10 (N-alpha-acetyltransferase 10, NatA catalytic subunit)
- TMEM237 (transmembrane protein 237)
- CHN1 (chimerin 1)
- TBX22 (T-box transcription factor 22)
- ACTB (actin beta)
- GDF3 (growth differentiation factor 3)
- DACT1 (dishevelled binding antagonist of beta catenin 1)
- RARA (retinoic acid receptor alpha)
- RAB3GAP1 (RAB3 GTPase activating protein catalytic subunit 1)
- TMEM231 (transmembrane protein 231)
- WASHC5 (WASH complex subunit 5)
- RPGRIP1L (RPGRIP1 like)
- MKS1 (MKS transition zone complex subunit 1)
- CC2D2A (coiled-coil and C2 domain containing 2A)
- KIAA0586 (KIAA0586)
- CEP290 (centrosomal protein 290)
- CHD7 (chromodomain helicase DNA binding protein 7)
- CLDN19 (claudin 19)
- PAX6 (paired box 6)
- PTEN (phosphatase and tensin homolog)
- RBP4 (retinol binding protein 4)
- TMEM67 (transmembrane protein 67)
- TBC1D20 (TBC1 domain family member 20)
